Disease: hyperekplexia 3
Species: Rattus norvegicus
Database: Alliance of Genome Resources disease annotations
Description: A hyperekplexia that has material basis in homozygous or compound heterozygous mutation in the SLC6A5 gene on chromosome 11p15.
Identifier: DOID:0060698
Synonyms: HKPX3; SLC6A5-related condition
Parent terms: is a autosomal dominant disease; is a autosomal recessive disease; is a hyperekplexia
Evidence codes: IEA electronic annotation

Associated genes (1):
- Slc6a5 (solute carrier family 6 member 5): implicated via orthology, IEA based on SLC6A5 (Hsa), Slc6a5 (Mmu)
